PMC8200445-JCSM-12-629-s001.xlsx-Meta Gene DE - O RET-Gene Symbol RET
Homo sapiens, Enrichr library Rummagene kinases

Study: PMC8200445
Set type: gene sets mined from supplementary tables of open-access papers
Resource: https://rummagene.com/

Genes (423):
ABCG1, ABI2, ACTN2, ACTN3, ADA, ADAM12, ADAM28, ADAMTS2, ADCYAP1R1, ADGRG2, ADRM1, AGT, AHNAK, ALDH1A2, ALPK3, AMFR, ANKS1A, ANXA11, ANXA7, APOE, ARF1, ARF6, ARHGAP4, ARHGDIB, ARIH1,
ART3, ASB9, ATP2B4, BCAM, BGN, BRD3, BTBD8, BTD, BTF3, BTG2, CAMK2A, CAP2, CAPN6, CAV2, CAV3, CBR1, CBX7, CCL18, CCL3, CCL3L1, CCL3L3, CCL5, CCNT1, CCRL2, CCT5,
CD74, CD8A, CD93, CDH5, CDV3, CEBPB, CEP104, CETN3, CFI, CFLAR, CGRRF1, CHKA, CHN1, CHST1, CILP, CKMT2, CLDN5, CLIC5, CLIP2, CNBP, CNN1, COL15A1, COL18A1, COL1A1, COL1A2,
COL3A1, COL4A1, COL4A2, COL5A2, COL6A1, COL6A3, CREG1, CST3, CTH, CTNNBIP1, CTSD, CXCL9, CYP1B1, CYP2J2, DACH1, DDX23, DGKA, DGKE, DHRS1, DHRS3, DNAJB12, DNAJB9, DUSP3, ECPAS, EEF1A2,
EEF2, EFEMP2, EFNA1, EIF2S1, EIF3I, EIF4E, ELOVL2, ELP4, EMD, EMP2, ENPP2, EPB41L1, EPHA2, EPHB4, EPHX1, ERI3, ESM1, ESRRG, ETS1, F8, FABP4, FARP1, FAT1, FBP2, FBXL7,
FBXO21, FEZ2, FGF12, FGL2, FHIT, FMO1, FN1, FOXJ3, FOXO3, FRZB, FSCN1, FXR1, G3BP2, GABBR1, GALNT2, GBP1, GBP2, GBP3, GCAT, GDPD5, GEMIN2, GGT5, GLUL, GNG11, GUCY1A2,
GZMK, H2BC13, HAS2, HIBCH, HIRA, HIVEP2, HK2, HLA-DMB, HMGCL, HOMER3, HOXB3, HSD11B1, HSPA2, HSPB1, HSPG2, HTR2A, ICAM2, ID3, IFI27, IFI27L1, IFI27L2, IFI44, IFIT3, IFRD1, IGF1,
IGF2R, IGFBP2, IGFBP3, IGFBP7, IL3RA, ILF3, IMPDH2, INHBA, IPO5, IRF7, ISG15, ITPKB, IZUMO4, JUND, KARS1, KAZALD1, KIAA0040, KIF1B, KL, LAMA3, LAMA4, LAMB1, LAMB3, LAMC1, LANCL1,
LAPTM4B, LASP1, LBP, LDAF1, LDB2, LIMS1, LMOD1, LOXL2, LPAR4, LPP, LRCH1, LSM12, LSP1, LUZP1, MAP3K11, MAP4K1, MAP4K4, MARCO, MARF1, MBOAT2, MED6, MEF2D, MEST, MFNG, MGP,
MID1, MTHFD2, MYBPC2, MYH3, MYH9, MYOM2, MYOZ2, NAP1L4, NCOA6, NDUFB8, NECTIN2, NFATC2IP, NFE2L2, NID1, NID2, NINL, NLRP1, NOLC1, NPY1R, NQO1, NRP2, NT5C2, NUCLEOLIN, NUDC, OAS2,
ODC1, OLFM4, OLFML2B, OSER1, OXCT1, PA2G4, PALLD, PARP4, PCDH17, PCNA, PCNT, PDE4B, PDE4DIP, PDE9A, PDGFRB, PDHA1, PDLIM3, PEA15, PECAM1, PEG10, PFN2, PGGT1B, PGK1, PHLDB1, PIGB,
PIM1, PKM, PKP1, PLA2G4C, PLCG1, PLCG2, PLIN2, PLN, PLOD1, PLPBP, PNMT, POLR2C, POLR2E, PON2, PON3, PPARA, PPIP5K2, PPP1R15A, PPP1R16B, PPP1R7, PRCP, PRDM1, PRKAA2, PSMD2, PSMD4,
PTGDS, PTPN11, PUM1, PXDN, RAB2A, RAI14, RAMP2, RAN, RBP1, RCAN1, RGL1, RMND5A, RNF44, RPL12, RPL3L, RPN2, RUVBL2, SAP18, SASH1, SDC3, SDC4, SEC24D, SEMA3E, SEPTIN4, SERBP1,
SERINC5, SERPINA5, SERPINH1, SGCG, SGTA, SH2B3, SIK2, SLC16A7, SLC7A5, SLPI, SMAD1, SNRPD3, SOCS2, SON, SORT1, SOX9, SPAG9, SPARC, SPCS2, SPOCK1, SPOP, SPTB, SRSF10, SRSF3, SRSF7,
ST3GAL5, STAB1, STARD5, STARD8, STAT4, SULT1A1, SULT1A2, SULT1A3, SULT1A4, SURF2, SV2B, SYCP2, SYT11, TBC1D9, TCAP, TCEAL1, TECPR2, TERF2, TFRC, TGFB1I1, TGFB3, TGFBR3, THBS4, THY1, TIE1,
TJP2, TNFRSF25, TNFSF10, TNNI3, TNPO3, TOB2, TPM3, TRAF5, TRAK2, TRIL, TRO, TRPC6, TSC22D1, TSN, TSPAN7, TSR1, TUBB, TUBB4B, TUSC3, TWF2, UBE2N, UBE2NL, UBL4A, UBQLN2, UBR2,
UCP2, UGP2, USP10, USP13, USP2, USP7, USP9Y, VASH1, VEGFC, VIPR2, VSTM4, WARS1, WDR37, WIPF1, WNK1, YIF1A, YPEL1, YWHAB, ZBTB16, ZC3H3, ZFP36, ZNF274, ZNF473
